Organism: Homo sapiens
Source: Enrichr library Rummagene signatures
Set type: gene sets mined from supplementary tables of open-access papers
Resource: https://rummagene.com/

Labelled down (18):
AGPAT2 BTG1 CASP8 DIO3 DLX5 DNAJB9 EMC10 FST GLI2 HACL1 HTRA3 ID4 NFATC2 SKP2 SUOX TRABD2B VEGFD WWC1

Gene list: PMC9538974-JCB 202111137 TableS3.xlsx-AD16 EX527 Down Genes GO BP-Unnamed 81
Study: PMC9538974
